# NFYA (nuclear transcription factor Y subunit alpha) (part 1 of 4)

Organism: Homo sapiens
Source: TFLink, small- and large-scale evidence

Targets (15397):
MRPL10 ZNF644 TMEM237 ASCC2 PLXDC2 RNF13 CRACD DENND10 RANBP6 DUS4L SLC25A1 SLC19A2 MUC6 HERC2 CNOT12 DDX10 GMFB KIAA1586 AKR1E2 ZNF587 CC2D2A KDF1 UBL7 PINLYP URGCP
AP2M1 POT1 LRRC8B SLC27A6 L3MBTL2 LBX2 PDK3 ZNF597 TIMM17B CHCHD10 ACTN2 UBE2O VMAC SPATS1 OAT EIF3B SLC30A9 FANCG MAP3K20 FGFR1 CCL19 TRIM13 UPK1B ZNF506 HAUS6
ANXA13 CYCS MINDY4B TUBGCP4 TUBB2B C10orf67 CIPC CELF5 CPNE1 IMPA2 HIPK1 FPR1 DNAJC12 PTTG1 SEPTIN7 TIGD2 MAFB SART3 ATXN10 AASDH STEAP3 CA3 HOXC4 GDE1 SKIC3
WDR27 SENP6 PIP4P1 C10orf143 RALGPS2 TBCK HSBP1 FGF10 CPLX1 GIPC1 TUBGCP3 UQCC2 ABCE1 ZDHHC6 RPL10L COL4A1 TNK2 FKBP14 MCRS1 SPATS2 FAM194C ANKMY2 TMEM265 RACGAP1 HOATZ
LRRC27 GPRIN2 CYP4B1 ZNF467 CDCA5 PSMB4 MCEMP1 SLC27A3 ZNF600 HDHD3 TENT5B PLEKHF1 KCNS3 KCNN4 RNF7 MT-ND1 NDUFV1 RAB7B ATP4B MTA3 NLRC5 PRRG1 BNIP2 SLC35D1 KHDC1
CGN TRAPPC8 NUDT5 FZD9 ZNF688 SF3B2 PDZD2 CDCA4 ALK ANKRD13B MRPS6 PPCDC CNMD DDX6 NDC80 NAA38 IPO8 FBRS OTULINL SLC35E1 DAAM1 DLGAP2 CPT1B CDK2 INSYN1
TAPBPL TMEM82 EIF3H CYBC1 ADAMTS13 OPRM1 C2CD2L ANKRD16 NDFIP2 CHPF2 PROC ACTN4 NBEAL2 CMTM3 TTC39A CENPN ALKBH1 PLAAT3 MTMR4 FAM182B VAX1 PEF1 VSIG10 TOPBP1 DHRS12
KDM5A IRGM TSC22D2 LINGO1 CXXC5 RPF1 MRPS22 ZDHHC11 SMIM12 TBC1D2B ZNF835 POLDIP3 CBX2 TOP3A MLLT10 HSCB ATOH1 FAM181B FHL1 TPR PCDH10 RIPOR2 SMNDC1 ZNF280A ZNF486
GON7 ARHGAP27 RMND1 FMO5 PIP4K2B GPR65 CPLX2 TCEANC2 DPY19L3 SPATA7 LCA5 NECAB3 H2AC7 C1QTNF6 EIF6 GAB3 PHC2 ZNF550 DNAJC30 HMGXB4 KCNQ2 MCM6 NOP58 C13orf42 IL17D
EGLN1 GSPT1 IBTK USP5 FBXO5 ENPP3 PDK1 PDE6B SLC12A2 PDGFA UFD1 NKAIN3 ADGRE5 MSH2 TLCD2 SSX1 MMP11 PHLDB2 TRIM26 TTC13 CAPRIN1 PBLD ENKD1 H1-10 UBIAD1
ITPR2 DNMT1 ATP6V1B2 CIMIP5 MAT2B SLC12A4 ACO2 CD276 PLEKHA8 LRRC47 MB21D2 SH2B1 PGAM1 OASL POGZ GNPTG DIPK1A CPSF4 STAC2 LTN1 SPTBN2 TRAK2 FAIM TMEM269 CDH24
SKIL SYVN1 UBE2E2 RFT1 PDGFC SHLD2 RHBDF2 DDX51 ADAMTS19 NHSL2 DGCR2 ROBO4 PPP1R2 DNPEP GALNT6 ZC2HC1C FEV SAMHD1 SP140L SNAP29 MEF2A CR2 CDC123 TUBA4B LMNTD2
SLC30A8 KRTAP2-3 FRZB GLRX HEXB INSR ADCY1 MPL AFF3 UNKL SCML1 SDCBP2 ARHGEF3 MTRR MNMIP1 C11orf21 CDHR3 FABP3 IGF2BP1 TMSB10 GFOD2 KIT SERPINE2 LRRC9 ZCCHC12
LYN LPCAT2 NMNAT1 KCNH5 DSC3 CHST11 LOX EPHA2 CUL7 AQR ASAP1 PABPC4 ANGPTL6 GON4L BLACE NT5DC3 GSX1 PARD6G CYP2R1 CDK17 ANKRD45 AP1M2 GTF3C3 TRAF3 ZNF487
PTPN11 ADPRM ATAD2B JTB ALG14 INSYN2A TM7SF3 RBM15B ELOA YTHDC2 CLPSL2 CDK4 PRR23E QRICH2 FEZF2 ALOX12B NRAS RGS2 RGR GPC2 IDO1 ZNF638 LIMS1 AMFR DNAAF1
LONRF3 S100A10 RAB6D NIP7 MAD1L1 GLRB ARL8B TEAD3 OARD1 PDZD9 NKAIN2 LIMD1 NEURL1 OCIAD1 TBC1D24 ST3GAL1 SBNO2 ATP1A4 ATP13A2 ADNP2 TARBP1 FXYD1 VAMP7 PHC3 CES3
ABLIM1 FAM180B AHCTF1 RIMKLB COX6B1 ANAPC16 EIF1AD CSTF2T CHRDL1 ZNF169 MCM8 LRRD1 ZFAND4 P3H1 ARSD RNF10 CCDC40 MAP3K14 CD300A BAZ2A TBL1X NPM3 NDUFB1 BBS2 VDAC2
SPCS3 PIN4 HMGA1 KIAA0319L ZNF726 WNT10A MTCL2 ZDHHC23 PRDM1 CRIPAK IGFLR1 FLVCR2 MYPOP STX17 ARHGAP32 TMF1 C15orf40 ACAT2 MAVS FN3K INTS6L HNRNPK EFCAB8 CSF3 EXO1
ZNF765 TMEM50A ELANE DUSP2 DMXL2 ASH2L FIS1 CST2 KREMEN1 AMOT SCGB1A1 DENND4A RADIL TRAF3IP2 PRRT3 PROCA1 CCER2 SGMS2 CACNA2D1 ULK3 SLC25A14 SP6 LIF HBEGF ARHGAP35
KRT18 ATG2B RAPGEF1 TENM1 HEPH ZNF365 EPO TNC MAFG HAUS1 AHNAK2 ANKRD17 ERG CNOT6L STMP1 DHRS4L2 ARID1B IRF9 DHFR2 FBXL4 PLEKHJ1 SCNM1 C6orf52 EID2B POGLUT3
SFXN4 NUP50 DYM SLC9A2 NXN EMSY GPR161 TASL FUT6 UHMK1 ATP5MG ZNF101 ATP6AP1 CSDC2 HNRNPH3 DGKB COPS7B CDH22 TRAF4 TPRA1 GRSF1 ARL5A DDHD2 DRAP1 GRK3
GSAP IBA57 ALDH4A1 CIMIP4 KLF15 MRPS7 ING5 CDCA7 EXPH5 CA11 HIGD2A CCDC38 CLCF1 TMCO4 SAV1 SCARF2 RPL4 PCED1B ARF6 TBPL2 B4GALT5 KCNA2 ZYG11A ESYT2 ZSCAN1
ICE1 SPMIP8 RPTOR COL4A3 KLC4 LRP6 DUS3L EBNA1BP2 PPM1H CD40 CLK1 TMC4 ATXN1L GPATCH4 USP42 THAP12 SRGAP1 JHY MFSD2A HCAR3 ORC1 CFD MCFD2 FER1L5 SEC16B
NAAA PLXNA3 ABLIM2 KNOP1 RCAN1 C1orf226 HINT3 SCAMP3 MYCL UTP3 RPL39L CYYR1 PAN3 DNAJB4 EPB41L3 BICDL1 TRBJ1-5 TRIM62 PAQR9 EVC CADPS2 VSX1 PPP1R27 PCBD1 PTP4A1
ZNF625 PDGFB ROCK1 KLHL32 QARS1 MAPK12 SELENOM RNF168 POLE3 WFIKKN1 CZIB SASS6 SPINT1 PLD1 RBP5 NAA25 DPEP3 CD68 EXD2 TAL1 TCP11L2 TARS2 FKBP15 TYMP MRM2
WIF1 SLAIN1 SLC47A2 DSE AR PCNX4 PHF13 SLC25A35 MITD1 BFSP2 VOPP1 COPZ2 ARHGAP44 RASSF7 ZBTB37 PSMB7 PTH1R LIMD2 PACSIN2 CTNND1 SLAMF1 GNG5 RRAD CERS3 FOSB
CBLN2 IGHV1-2 MVK CRIP3 COG6 MRPL9 NID2 PTPRN2 TPP1 ACADM SPTA1 OSBPL5 NUP155 COXFA4 KCNE3 BCDIN3D KCNJ1 RBM46 FGD6 RDM1 TRIM60 HAUS8 FAM131A RPS16 ZFP42
PGF RPS18 ZFAND3 NUDT9 NKX2-2 LYPD5 TMEM65 ATP2B1 JAM2 TRABD2B E2F4 GABPB2 UBXN8 MGAT3 NAA60 DCLRE1B TIMM23 FLAD1 SCFD1 LYZL6 ADAM33 DHX38 KDM6B ZNF488 IL40
IFT38 MSANTD2 ARID3C RIMKLA RHCE CCDC32 KBTBD8 COX6A1 TXNL1 RIMS2 PNKD UBE2T DNAJC5G ACSF2 WDR45B KCNJ14 ACY1 NOX5 GRM1 KLHL40 EID3 TSLIG3C SPOCK1 RAX2 TLR5
RAD51 DHRS7C CCDC8 CSNK1G2 NT5C BRAT1 SWAP70 H2BC11 CRLF2 RALA NCBP1 TMEM140 FBLN7 STAT1 ZNF439 EPHB2 PPIL3 MEF2D RCN3 GEMIN2 MTARC1 TP63 MT2A ZDHHC24 FAM124A
SHOC1 ORAI3 HTR1B SAT1 CLCC1 POLR2K MED7 SCYL2 TRIM29 CDKN1B GLI2 PRPF3 PSME3IP1 ZBTB4 RAB11FIP4 R3HDML GNAZ NENF CCND1 IGHV1-46 ANPEP SIRT2 MRAP GEM MX2
COL9A3 TRAF6 ACTL8 STX18 NOL3 EGLN3 DPYD NUBPL TRMT61B POU2F2 MED25 CSPG4 ADGRB1 CLVS2 JSRP1 ZNF764 SIDT1 LLGL2 DDX60 AGO4 ASPSCR1 AGMO SLC25A15 C1QBP TCF7L1
SLC38A9 RBIS FIGNL1 INSYN2B IL15RA NCKAP1L AMHR2 ERP29 TPST2 HOXB3 ZNF25 H2BC3 RBPJL SOX21 MREG ACOT9 TWIST1 LAG3 KIF13B RELCH MYSM1 ATF2 HAUS3 KIF11 SORCS2
CCNI2 ZNF837 RNFT2 CENPB TUT7 TNNI2 GABPA ZNF138 PUM2 MICALL1 LRFN4 CDH11 NSD1 MMP7 SETD1A PUS1 SAFB2 PGBD1 PPARA ATP2B4 NCKAP1 CIAO3 LAMA3 GALNT4 PPA2
AIFM1 ZNF66 ARID2 HYPK USP6 RIT2 RABGEF1 DIRAS1 WIPF1 SMARCA4 DDAH2 CDH8 FAXDC2 COPS7A SPATA22 SHANK3 ITGA2B PIP5K1B AVEN TMEM44 RAB11A PITPNM1 SP1 BRK1 SNX5
CCDC126 AFG1L MTX3 SMIM15 MME ARHGAP6 SPRED3 AIP TSEN2 PSMD5 SPATA24 FAM151A TNFRSF1A PSMC4 LRRC42 GPR61 URB2 TBC1D25 TACO1 SPRYD3 VWA8 SDE2 SLC38A12 ZMPSTE24 FEZ1
OOEP UPP2 PIK3R5 DDX5 TDRD1 GPR68 HOXA5 RSPO1 ATF7IP C1RL USP30 BACE2 ARF4 EML6 C9orf43 EFHC1 EEF1E1 EXOC6 PPIG MANBAL EML3 F13A1 MEX3C ATP9B PLXNA1
KRT33A OXTR LY6D ADGRA1 SYT10 CACYBP TNNT2 DYDC2 FAM174A KDM4D SFN MBD4 PRRC2A ITGB5 COX4I2 ADRA1B KIAA2013 ZNF582 NDUFS2 SNRPA1 CEP85L ABHD2 USE1 CCDC88B DHRSX
GLRA3 CFDP1 PLD4 EIF2B3 ALPK1 HOXD1 CKLF-CMTM1 PRH1 PIGR MDM4 SLC13A3 PSD2 CNNM3 MSI2 NLGN3 CHD4 TLR6 PANK2 ATP5IF1 ARMCX6 ADAM18 ANAPC5 INTS4 C1orf53 TMEM217
CYP27C1 MMP24 RIOK1 ITGB7 GABRA5 MOCS1 TIMM8B RPUSD2 ZNF80 CLASP2 CDKN2C GPR20 FCRL6 KEL ADIPOR1 VWF NEMF MGAT5 DEAF1 CAB39 MATN2 SLFN13 TIMM10 ST6GALNAC5 ANKRD9
SH3KBP1 GPR107 CBLC SEC22B SHISA4 CNPY2 RHOC C1orf87 PRTG KANK4 POLRMT SMAD9 CMTM5 TMPO GFRA3 CAPN14 ALMS1 HNRNPF RSPO3 FLG2 FOXJ1 RAP1GDS1 NEO1 SPEF2 KCNA3
DAPK2 MTHFR CEBPB LARP1 MTFP1 FN3KRP IFNLR1 AFF2 TMEM86B TNFSF13B ZNF534 SLC7A10 FEM1B RPGRIP1L HMGCR DIAPH2 GSTK1 RESP18 FNIP2 UBE3B AP4M1 VPS8 CLIP4 GABARAPL1 MTCL3
STX1A MAGED1 ACAP1 RAB3C ZNF507 ABL1 SNURF SINHCAF GCDH FCGRT ZNF691 ZMYM5 PKP2 VPS26B PLBD1 EPB41L4A FRMPD1 ALDH1L2 OAS2 RBM48 CLCNKB MAP1LC3A ST3GAL2 GNG12 ASGR1
INHBE CDK13 ANKRD30BL NPY CEACAM16 KIZ SUSD6 ZNF391 DSN1 PROX1 GSTM1 PRR22 TCIRG1 KCNK4 GPRC5B SEC61A2 SIAH1 RANBP1 DOC2A RNF20 TERF2 TXLNA KPNA3 ZNF207 HPS1
GPX3 UBASH3B ZNF79 FZD5 JMJD4 UCK2 TAGLN MT-CYB RCC1 PPP1R3G COLGALT1 PXT1 PIGK CERK SMIM5 CUL1 CHMP4B TOR4A CST3 DMRTA1 CEP290 GINS4 TICRR MRGPRE KATNB1
SH3BP5L SCN4B DMRTC2 IVNS1ABP CCND3 ZNF853 CHEK2 L1CAM ZNF329 RAP1GAP2 CYP11B1 TRGV9 SSU72 TAOK1 RBM43 ZCCHC9 MAL2 YJEFN3 ARMC5 DHX57 GH1 HINT1 KIRREL2 KIDINS220 PPFIA1
TAF6L MT1E SMIM43 AGAP5 BCL7A AP4B1 BCOR C3 NIBAN1 DHRS7B SLC38A7 MTX1 RTN4IP1 USP25 RBBP5 FOXI3 DTX2 LRRC4C SERP1 MTMR1 CCDC18 NECTIN4 FPR3 ELFN2 PGAM2
KCNG1 TCF3 CARMIL1 BRINP3 COPS9 GM2A CCDC102A CWH43 CHD9 ARL14EP STRBP SFXN1 P2RX2 ARHGAP23 ANAPC2 ENAH TLL1 PSMC2 SDS HMGN2 TOGARAM2 NFAT5 GPR158 BEND6 NKAP
CDC42 TMPPE DCSTAMP TAF12 STARD8 ACTB TEX264 PDE4D TP73 NSMCE1 ALKBH4 NDUFB6 LILRA5 TMED7 TRMT10B GPR180 PAX7 KIF20A SART1 CNTNAP1 PCGF3 DDX23 CST7 BCL2L2 S100A16
BRD8 PNPLA3 BDNF MGAT4B ABCC6 PPIB CUL9 ACBD7 ERCC6L2 HPF1 ERC1 RNF126 WNK2 ACP5 KTN1 PTPRN SLC35H1 VTA1 H1-3 MAP2K6 SLC68A1 ZNF500 CRIM1 CCDC90B SAMD12
RELL1 BMAL1 SH3YL1 YAP1 CNP LMBR1L SSTR4 HOXD12 CYLD ZNG1E NUDT4B HAX1 PLCL1 SVOPL CRYBA2 KLHDC3 ATRNL1 MTTP CC2D1A ZNF444 HAND2 BBS7 TIMM10B TOMM22 GPX1
SYCE1 OTUD7B NUP153 PGBD4 CCDC6 SLFN11 PRSS22 EEF1E1-BLOC1S5 NPC1L1 AAR2 SHC4 DRC5 SPATA2L RBM42 RWDD2B CCZ1 PRMT6 RPP25 TNKS2 ADCK2 TBC1D30 DCAF5 ANKS1B RBPMS YME1L1
NMRAL1 UBAP1 IL10RB TUBB1 TMEM71 CST5 CEACAM1 UNC119 STK3 PTS RBM33 HEATR5A TMEM275 SLC9C2 PROK2 SORD EIF5A ONECUT1 IL16 TNFRSF19 USP45 HSPA9 SHARPIN TMED5 FOXJ2
DIDO1 CT55 SOD1 ADCY3 THAP11 TUB CDHR2 DIMT1 CILK1 CDKAL1 CBR1 SEMA4A SLC25A11 NDRG4 SLC35A5 ARHGEF11 HPCAL1 MAP1LC3B2 INSL3 TUBGCP2 RBL2 OPRD1 SNRPE TENM2 CNPPD1
HM13 EIF4EBP1 MAPK8IP2 GPN3 EEF1AKMT1 ZNF570 PCYT1A SEC14L5 RBM34 LAMB1 CEP68 MSTO1 PAX6 HNRNPAB KCNC4 CHRNE ZNF346 USP51 ALG13 OSBPL1A CREB3L3 PSMA7 DIPK2A MEGF6 MARCHF7
C1orf159 ZBTB22 GLE1 TFDP1 CSAG1 CGAS ITGAM SDC2 DGLUCY SPAST TMEM177 DISC1 ZSCAN10 ZSCAN16 CACNA1E VAV2 VRTN HERC4 MRPL49 ARSA SNRPC DCAKD CLK3 LACTB2 DHX16
SMPD3 WDR81 H2BC15 FBN3 YBX1 PAPSS1 DIAPH1 ROM1 PSMD13 RAP2C BARX2 DMXL1 DORIP1 BLK DERL3 RBM5 RILP SPATA1 TMEM234 MTCP1 IDI1 TMEM121 ID3 LPL NUDT2
ETFBKMT PTH2 NCAM2 DIPK1C PHF2 LRPPRC CARMIL2 SYT12 FDPS FAM110B ZNF446 SEPTIN10 CFAP144 INTS2 HAAO TMX1 PPIE MAP1A CHKB-CPT1B ZZEF1 TM2D1 TSR3 CD80 DNLZ ARHGAP24
GNPDA2 SMIM19 CNOT11 USB1 TRANK1 MSRB3 C6orf47 CLBA1 ZNF607 CYTH3 SLC5A2 SH3GL1 NIPSNAP1 ECHDC2 SPAG1 PREP PRNT PALD1 GPR3 ISLR2 PRPS2 TTYH1 SUMF1 H6PD ZDHHC2
MX1 PHLDB3 PIWIL4 GLRX3 AKR1B1 GSTM3 KLF16 ESRRB TPCN2 PRR14L HNMT KRT73 TYRO3 ZYG11B EGR3 ASAH1 ZNF181 STK31 RECQL5 FGGY GPR156 PLCB2 CGGBP1 SLC16A9 UBE2L6
OLFM3 KIF14 GAREM2 MROH6 KDM2B RABGGTB KLF2 LUZP2 COX10 APH1B ERG28 SMIM1 CHD8 PRKAB2 COPS6 C3orf80 CD164 SETBP1 SLC22A11 PCTP C3orf86P DR1 TRIM6 TMEM60 CDAN1
ARHGAP39 KCNT2 ONECUT2 APIP HIBCH FBXO44 FRRS1 CXorf58 PLPPR1 PNPLA8 RNF128 BROX TPSD1 TMEM239 CTNNA1 BRIX1 DDI2 PMIS2 NADK2 CTDP1 RBPJ NACC2 DDX52 COQ3 ZFTRAF1
BTG2 RBP1 CRYGN WARS1 CWC22 PLCL2 RMP64 NTF3 IL27RA PSMD2 TPCN1 PAPLN NADSYN1 RASA2 OSCP1 PTK6 RAB8B ALX1 BCAN ZSCAN21 C14orf132 BATF CEPT1 MAP2K4 ALS2
SYAP1 LTAP1 COMMD6 DRG2 VASN PTPN7 SLC39A7 FAM167B BET1 TLE3 DHX15 KLHDC2 ZNF517 NTNG1 PITX1 NIFK CFAP73 KIF20B RNF145 OVOL1 CASP8 VPS25 UBQLN2 NOLC1 DTWD1
MINK1 MEF2C EDN1 DDB1 SLC19A3 XPNPEP3 ZNF736 CSTF3 RAC3 ZFR2 MS4A14 ERVMER34-1 PTPN4 DNAJC11 PHPT1 LAMC2 MAML2 LONP1 F11R OPTC TFPT PRSS56 PNPT1 GTF3A POLD3
NIPSNAP3B ROGDI CLIC1 MED28 RNASEH2B APLP1 C1QTNF5 PLEKHM2 ATG3 NBEAL1 PRPF19 RAD23B ERICH3 ARG2 WBP11 IGHD3-10 EPS8L1 JAKMIP3 GSDMD ACADS MAPK1IP1L FUT9 TMIGD2 CLCN2 ATP2C2
HSDL2 SNX11 PRTN3 SWT1 EFTUD2 ZNF92 CCDC9 MARS1 SPNS3 ZNF566 ARL6IP1 NBPF1 ANKZF1 HSPB9 IKBIP PVR H2AC1 SERHL2 GRK4 IMPG1 TOM1L2 PAX9 GTF2H4 NFE2 APMAP
ZKSCAN5 PRAME MRPL18 ZNF593 SLC35B3 GADD45GIP1 ANXA7 IFRD1 RUVBL2 LYL1 MANSC1 IGLV4-69 ZAR1 ACKR5 ELOB APEX2 WDFY1 SLC33A1 CDC34 MTF1 ADAM30 FOXN2 DCAF16 ZNF573 KCNAB1
DENND6B CREM PSMG3 RUNX2 VAMP2 WDFY4 TMEM147 S100A4 ANKRD60 DPF1 ADGRF5 KDM8 C19orf25 BSCL2 RHBG DLK1 CYSRT1 HOOK2 LYRM1 ALDH2 STAB1 DNAJC10 REEP4 ANKHD1 RNF113B
STAC FBH1 NDUFA2 EFNB2 CHRND PI16 PAWR AASDHPPT TNK1 LEPR TCF12 DVL2 RNF135 COQ10B PRPSAP1 GPANK1 SMARCAD1 CFL1 LENG8 PPP2R3B SLC4A1AP ABCA3 TCTN1 WFS1 SYT8
GDPD1 ITPRIPL2 SCAMP4 ETV3 MRPL12 MSH4 MCIDAS UBXN7 DCPH1 ALOXE3 SMIM22 SLC2A8 KCNIP2 ERRFI1 NMT2 SKIDA1 LHPP SOS1 RAB37 STXBP6 DYNLT2B H2AC25 PGAM4 GPR17 CEP57L1
ARHGAP11A UVRAG MAF DAD1 LAMA5 BDH2 C1QL3 TP53RK ZNF595 VPS13B EMB PPP1R9B OGFR TKFC BARD1 IFT43 NME6 PRRC2C POTEH LRP1 R3HDM2 PREX1 FRY CASP7 POP7
IRX1 PIH1D2 HMOX1 SLC2A3 TLE5 CCNC ZFAND5 EYA2 ING2 XYLT1 HMGXB3 DDX31 LDHB ZNF630 CD46 CD2AP KANK2 LINC02881 DGKD MDP1 CRACDL LGALS8 JPH1 MYO1G TMCO6
RPL37 WBP2 LIG1 OCIAD2 CRYM STON2 ARAF TMEM41B PDE2A KCNQ5 LRAT TGM2 FRMD6 BTBD3 BAP18 CIDEB NOB1 SYCP2L FGF1 SEC16A DCTN2 DNM1L CAND2 PFDN5 FIRRM
SNAI2 CYP24A1 AGA KRAS DDX50 THSD4 KLK15 VAMP3 HSF4 MYOZ3 STK4 BRD9 HIVEP1 TENT5C LINS1 ZNF836 SPX RFK PROCR PPTC7 ABI3BP ARL13B KIAA1755 DHRS11 PNMA8C
MMRN2 ARPC4 VMA12 DUSP7 TTK PTPRU CASP9 UTRN TNFRSF11A NRXN1 GTF2IRD1 NDUFAF2 MYORG MYO6 ALDH3B2 SNRPF FOXO6 GOLGA7 FGF9 BAHCC1 CCR10 RABL3 CCDC194 ZDHHC3 CDK6
HMG20B ZNF721 PCBP2 DMC1 PGS1 RSAD2 TARDBP ZNF717 AHNAK USP1 DNAAF8 MIGA2 DDX1 MMUT TJP3 CHSY1 USP47 PICK1 ADPGK MS4A13 EVI5L NFYC KRTAP9-1 CLEC1A AK1
PLIN3 TRIM67 POMGNT1 UBE2D2 KCNAB2 EFNA1 EXOC4 TXLNG RMI1 CHL1 TMEM242 TNS2 LMBRD2 CCDC136 KIF4B LARP1B MINAR1 MCM7 STC1 NDRG1 RNPS1 FAABTP NODAL HBP1 UGGT1
CSGALNACT2 PBX3 SUGP2 ESCO1 UXT RPL18A MAK SMYD2 DCAF6 HHEX MRPL22 PLA2G15 TBX10 EIF2S2 IGLV11-55 MYZAP E2F6 S1PR1 ASCL5 CNPY1 PDZD4 TTC4 POM121 SOWAHD SAP18
NFYB MPND TAF1B GABRG3 DRD2 AIF1 DUSP5 SPON2 SLC25A46 CYREN UBTF RPRD1B AGGF1 CES2 CTPS1 RHOD OTX1 SLCO4C1 CNOT9 AKIP1 TP53BP1 SPIRE1 NDFIP1 EVA1B MACROH2A1
KMO KIAA1143 OPA1 FAM8A1 B3GNT5 UQCRC2 LRRC8A BTN2A2 SNAPC1 RPS15A MGST3 AP4S1 HUNK SNRPN ARHGEF4 TMA16 CHST12 GALNT10 LRRC61 RPGRIP1 WNT2 COX15 SYT9 MT1X SLC71A2
GSTP1 PRRG2 KIF9 CXCL16 SCN9A ATP6V1E1 ZNF37A ARHGEF1 APOA2 MAP3K5 SLX4 TUBB4B CFAP57 SLC14A2 BTN3A2 PAXBP1 FAXC COX7C TTLL6 ATRX MBNL3 PROB1 LCE3A UPK3A NHLRC3
IFNAR1 TTL PDP2 CHKA C6orf120 B4GALNT2 CASS4 TRIM68 HSPB8 HMGN5 ABCA13 AZU1 MEMO1 MRPL11 NCBP2AS2 TRIM3 EIF4G2 LEMD1 GVQW3 GINM1 PCDHGB2 MTBP LSM10 CXADR TAF1D
IL12RB2 TERF1 GNAT2 FBXO24 RHOT2 CLDN1 NOS1AP KRT1 GASK1A PARN RPRD2 ZNF107 FANCI TRBV24-1 PEAK3 ITGA10 WASHC4 SLC25A42 POMZP3 MESD TMEM232 GATA2 RHOF PSMB10 TRIM56
GRM8 IFIH1 MRPS12 MOB3C DSCAML1 CAMK2D COX11 CRPPA SELENOO ISM2 GRB7 CA4 DENND3 MRPL36 RNF32 UEVLD TRPM3 HEATR1 MRPL27 PTP4A2 CCAR1 DUSP9 NAIP RIPOR3 ZMYND11
PDE10A AURKC ZMYM2 BANP METTL2B ZNF780B DSC2 IL2RG GRB14 TMPRSS12 RP9 CISH NUP62CL RASL11A STX2 ABL2 RAB35 IL13 ENPP7 CLMP RPS4X TAF15 TRAPPC14 UBE2J1 MID1
UBR3 UBQLN4 LOXHD1 CTF1 CCT3 OXR1 ZNF205 MTFR1 EIF5 DNAJC7 ELOVL7 FBXO28 TBKBP1 CLIP1 SYT2 MED29 LRCOL1 TRAPPC4 ANKDD1A RITA1 CFAP77 RWDD1 RPSA MISP3 SLC16A5
KCNJ11 SLC39A1 FBXL7 FAM110A RETREG3 CYB5R5 NIPA2 ZNF564 ITSN1 MAP1B GABBR2 LOXL3 ZNF143 WDR26 CTBP2 SPINDOC PAPOLG ASXL1 WDR48 TNFSF13 PPFIA3 SF3B1 NHSL1 TRAPPC6A CCDC178
PRPH SYTL1 TRGJP2 SESN1 ABCD1 API5 NUP93 GNA15 WNT3 BUD13 DUOXA1 BRMS1 TBC1D7 URM1 TBC1D16 NNT RUMY1 PAX8 TNFSF11 ZNF217 ATG101 EGR1 VPS29 BRWD3 MKRN2
SLC6A12 KMT5B SGCB SMIM26 BRPF3 BTK DUOXA2 TMPRSS5 NDUFS3 OPALIN SEH1L SLU7 TDRD7 IGFBP6 TMEM235 ABRAXAS1 ANKRD46 APOC2 ZNF281 RDH5 LCN8 GRB10 SLC2A5 SRSF9 PSMC3IP
CALM2 PRXL2C UBXN2A ZSCAN32 SACK1H RPL39 BABAM1 PYROXD2 POPDC3 KMT2A PPIC SYMPK INCENP CORO1B FAM86B1 SEC31B ZNF24 VAC14 TSC22D1 ZNF234 RELL2 KDM6A SH3BP2 LHX9 COX6C
MBOAT2 ZNF417 SLC44A4 GART KAT6A OR2B11 SNX10 ABCB7 ISM1 UBE2W TOMM20L PTGR3 HDHD2 ETV1 ANKRD2 DICER1 SMUG1 ING3 RNASEK PML MATN1 SH3GL2 TAF6 NLN GOLGA4
SPACA9 DYNLT2 GIT2 P4HTM PIERCE1 DDX39B ZNF804A TMEM43 MPV17 ZBTB12 PCDHGB5 SIRT7 NRG4 CREB3L1 CSRNP3 NDUFA5 ZSCAN5A LEP HCAR2 XPA CPT1C PSMA3 RYR2 ADH5 C2CD4C
DCLK2 SLC12A9 ZNF599 RNASEL RAB33A RLIM CLUL1 NUCB1 MAN2A1 SLC2A4RG SGCE ZNF45 TTC12 SIGLEC6 PRMT5 PPP1R21 RFFL NEIL2 FAM89B PARVG OPLAH CRYBG3 CFAP61 KCNS1 TMEM145
PIK3C2B RPUSD3 UBE2B CXCL10 TNS1 ZNG1B SCRN1 FAR2 TAF5L CCDC112 GIMAP1 ATP6AP1L ZNF135 MAP3K4 RPL17 POLI ERCC3 CDKN2B PGK1 DNM3 SEMA4F EPN3 ANXA4 MED20 SLC9A6
TMEM53 PSMA6 CAMKK1 IRF1 ASPHD2 LRRC36 PLEKHA6 PGBD2 NR1D1 DENND2C ZNF26 POLE2 PCGF1 TG ADAMTS2 TMEM107 COQ7 PRRC1 ARID4A PSMG4 PAICS CTH GPA33 PTGIR LRTM2
PRMT9 TPGS1 UROS UBE2Q2 CCR7 CUEDC1 SP140 SSR3 EXOSC7 WDFY2 NUFIP2 NECTIN1 SUPT5H SOCS5 PNMA1 CIMIP1 PYGO1 LAPTM4A PPM1L PARP8 MIX23 C1QTNF1 FNDC1 AP3S2 SECISBP2L
RBFA NAXD TRIM7 PDPN CTTN ZNF23 NSRP1 LDAH RABEP2 UGP2 VCPIP1 PDE4C CNGA4 MMP17 FOS MCM10 TINAGL1 FLRT2 OXNAD1 DERPC MKKS COA1 ZDHHC13 LOXL2 ATIC
KMT5C FSTL4 NANOG TBC1D5 C15orf61 CREBL2 SPIN2B AADAT C19orf84 ZBTB7C KCNIP1 ZBTB1 ST3GAL4 TMED9 RNF180 SUN5 ALDH16A1 APOLD1 ABI1 ACAA2 UBXN6 PRF1 YJU2B EMC2 NFKBID
CNOT2 RASA3 QTRT1 PRR19 SLC12A6 POLR2G ARPC4-TTLL3 TMEM263 DCLRE1C GOLGA8B CHD2 PFAS PGLYRP2 SAMD8 POGLUT1 L3HYPDH TXNRD3 TBL1XR1 ZNF85 CCNH GHRHR TRPM2 CIB1 POLR2B FAM78B
COA6 MAGOH FIG4 TCF19 NPFFR1 MAZ PLXNA4 LLGL1 NT5E SENP3 PROS1 TRBV13 ARK2C PDF ZNF398 PDIA3 SCGB2B2 WDR7 PGM2 TBX2 P2RY11 ACAN GRAMD2A TLE4 TMEM106C
MBP AP1S3 ZMYND15 RSKR THBS4 ADAMTS15 SIX2 ACOX3 IL7R LMX1B GRN CCDC78 NPAS2 EDNRA ZNF561 WRAP53 SPTSSA EIF3D PIERCE2 HSD17B1 FLNB PSPH SERTAD1 N4BP2 RBM18
IFITM5 GSC2 COMTD1 EPS8 AKR7A2 RABL6 CATSPER4 PLCB3 RPH3A CTR9 MORF4L1 XRN2 SOX6 RRAS GRIK5 TRBV10-3 UBE2J2 TAF9B CCL22 UBE2G2 SPTLC1 NUDT8 RAPH1 THBS1 NPC1
TAOK2 SPTAN1 DHX32 PLIN5 MMEL1 FGD2 SLC26A1 TGFB2 C11orf98 BIN3 RAB11FIP2 ADAM19 NHERF2 RAD52 DSCAM ZNF697 STAT5B NCAPH GDI1 TRBV14 POFUT2 USP8 SLC35D3 ENTPD5 MALRD1
TEX261 MPHOSPH10 MYO15A TEAD1 HSD17B8 MMP28 KATNIP NPTXR CHAMP1 CCDC169 DEF6 RDH11 ARFGAP2 TEF RPS6KB1 CFAP276 IRAG1 NTN1 FAM199X SF3B4 UST MRPL54 U2SURP SH2B3 NUF2
HBA1 LYPLAL1 SC5D SLC25A10 ANXA3 CACNB1 PGM1 EPG5 PTHLH RAB6C ZNF100 ARVCF ACTR3B PLCXD2 RPS24 TULP3 SDSL SLX4IP LIN52 SAT2 CLP1 SLC22A12 PRDX4 APH1A PIP5K1C
TMEM88 DECR1 SPIN1 DOCK9 CFAP54 PNPLA6 LDAF1 CBY1 TAS2R8 MPP2 HS3ST3A1 TMEM98 MYO9B MTLN ZNF557 XKR4 LILRA4 TRMT5 ABCC8 ADRA2C AFF1 MLF2 IFNGR1 MARS2 TSPAN10
SYNGR3 SND1 TIMM44 ATAD2 SOX9 EMC8 ZNF784 SLC25A16 LRRC45 ZNF766 CRELD1 ASIC4 GPR157 DISP2 ZFPM1 ANKRD13D LY75 GKAP1 LAGE3 XRCC5 PIGH B3GNT2 CACNA1S SH3BGRL POLR3D
NFKBIB KCTD13 ICA1 WWOX SYS1 LCORL INSIG1 RPL36A DPP7 GPR143 CNTNAP5 IRAK3 TSPAN11 CFAP91 ELP5 TSLP PREX2 TBL3 STX10 PLK5 ELMO3 ANXA2R ADIRF ELOVL5 FBXL17
ARHGAP31 ADAM17 DOC2B DFFA H3-3A POLR2C MRPL44 UTP20 CA5B PHLPP2 GTPBP8 C8orf34 PRDM8 FYB1 ZDHHC18 DHPS C5orf47 EXOC3L4 CD4 HRH2 VGF RNF212 C8orf48 EOLA1 DOHH
ZNF274 ZNF189 IQCE SHBG SYT14 FAM124B SKA3 GCNT1 AIMP1 CLEC2L KCNK10 LYPD3 ZNF687 AGTPBP1 G6PC3 ZKSCAN4 RASGEF1C EIF2B5 H2AJ RPS14 GPRC5C CPSF3 HSF1 TTYH3 RNF207
PCMTD2 ANO8 C11orf65 B3GNT6 SNX20 ETV3L MYCN TLNRD1 CALHM5 SSX5 CHCHD1 DEPP1 MISP SLC22A8 TNRC6A AFG2B EEFSEC M6PR FTMT SMC3 RANGRF GNA13 ENC1 RPAP1 MN1
SMAD7 ESAM ZNF428 EXTL3 ST8SIA1 PER3 ZNF740 CIMAP1B AGTRAP FNDC10 SUCLA2 CCDC93 CPEB1 DCST1 ZSWIM9 ACP3 NEU3 LAIR2 ATP1B3 C1GALT1C1 BAZ1B SCAP TRIM63 PYCR3 GALE
NME8 IST1 PGPEP1 GRIK1 FZD8 IGFBP2 TAC1 TMEM45B BIRC6 ABCA7 HAPLN1 TIMELESS ATG10 SCFD2 ZNF519 PARP3 ITLN1 WDR55 MRPL38 PBRM1 ERAP1 TTC3 CCNYL1 MOB3A DTL
PHKA2 POFUT4 SLC61A1 CDC25A RNF215 EHF ZNF618 DNAL4 CMTM4 SAMD15 MRPS2 AGBL3 B4GALT2 PPM1J ASAH2B DRAM2 PINK1 RGS19 MEN1 HORMAD1 PSMD6 ARL2 CENATAC OSR2 NUDT1
SIX4 VGLL4 PRELID2 AGFG1 YPEL5 CD22 USP34 CCDC106 ESPN SCARB1 ADAP2 NAV2 KLHL18 TMEM267 RAB17 SSRP1 USP54 ZNF185 FBXO45 ZC2HC1A CKM ABCC10 PIANP P3H3 ABI2
RASSF2 LASP1 RAD9A SNX7 MSX2 PIM2 ZNF222 LRP5 SAAL1 SOX3 TEN1 RNF41 NNAT DHRS2 ASPG SHQ1 INO80B-WBP1 FAM184B GLIS2 ZNF614 RBM12 TMEFF1 TUBB THUMPD3 TESPA1
ZCCHC14 CSRNP2 SEPTIN9 STEAP4 SLC52A1 GPHRA METTL8 WASHC5 RALGAPA1 ZSCAN22 HAPLN4 FAM209A TEX10 OXA1L INTS15 PEX1 SH2D2A MRPL40 AMER3 UBE2L3 FTSJ3 SNAP47 PEX11B GDPGP1 RIPK1
VWA5A NFATC3 MORN1 ANKRD54 DPM3 HNF4G ABCF3 CCDC191 SAC3D1 CNTLN ZNF18 SHB WDR76 UBXN2B PLEKHG6 HEXIM1 NXT1 HRK ARNT EDC3 PLGRKT ISYNA1 SYF2 PLEKHB1 AQP1
SPOPL ACOT13 PRR16 CEBPA ARID5A CMTM8 RAD50 SNRPB PLAA RPL24 LMO1 ZNF395 VPS33A SAMSN1 VPS18 NQO1 RPN1 SNAP25 TMEM129 HLA-DPA1 SQLE RNF38 DGKK GPI UBE2Z
GFRA2 PKN2 METTL17 VIPR1 LITAFD COQ9 NSMF SNX17 MEX3A SETD6 VANGL1 TRIM17 SCLY IPPK MBTD1 TMEM132C NEFM CBLB FANCA HNRNPDL TBC1D9B MROH8 TPRKB C1orf198 DUSP11
S100Z DRC3 DUSP16 FADS1 H1-1 CLU RPS6KA1 THRA COA8 NOL9 TPT1 ATP13A1 HACD2 YOD1 COL14A1 TSACC TMEM186 ATP5ME SRP72 YIPF3 THRAP3 PSMD11 TRAV3 SELENOK PSEN1
C16orf86 STRADA KCTD9 PABPC1L PSKH2 GAPDH DBNDD2 KBTBD2 CDX1 MTIF2 QPCT VMP1 SCYL3 DNAJC4 WDR47 TMEM171 HNRNPUL2 QNG1 AREL1 PKP4 NR1H3 RNF103 TMX4 NDE1 COMMD9
ASF1B GRIA4 THOC6 PEAR1 BRMS1L OCEL1 DECR2 LRRC38 FOXD1 PIM1 ABHD8 MZT2B PLEKHD1 ADSS2 IKBKB RLN3 ZBED8L SCO1 LAMA1 C8orf58 BARHL1 PIGZ RHOA PCBD2 PORCN
TMEM154 H2AC21 MAP4 PLAAT5 FAM161B MOB1A CCDC140 ADAM29 ATP23 POLA1 MAG ARHGAP42 FSD1L PARD6A FAM117A CD151 PRRT1B SMS RIPPLY2 KIFC3 TRIP11 PON1 XAB2 CABLES2 S100A14
HS6ST1 TSPAN5 RBFOX2 AJUBA PITPNC1 DLL1 CGREF1 GTF2H5 AMZ2 TXNDC16 ORAI2 FRMD8 TRH ZNF461 SHMT1 ZNF689 FAM149A BAIAP3 KIF1A ACSL1 BCL11A TPM3 STX6 CUX2 FOXR1
GPHB5 CFAP53 SLC16A10 KDELR3 NFIL3 SNX12 TMUB2 NEK9 LARS1 FABP5 ZNF841 DNAJC14 RXRB CHERP CCDC137 TMC5 RNF19B AMZ1 GTF2H1 MICOS10-NBL1 ANKRD39 SMAD1 SPIDR PKNOX2 MXRA8
SPATA16 ORMDL2 GPS1 HERC6 PRCP DAP3 SGIP1 SDHB ZC3H11A PLEKHB2 BUB3 ADCK1 TRIM22 MIER3 DUSP1 PRPF18 CPZ PET117 AURKB PTPA DCTN4 SERBP1 LAMB2 CALR3 ST13
A1BG NOL11 FER IL15 ZNF865 IPO9 MAIP1 EXOG CCDC63 ZNF556 RANBP10 ULBP1 OPTN POLD4 USP29 FCER1G ENTREP3 THAP1 SHH TMEM184A BCAR3 MCEE BAZ1A SFSWAP IGHV3-48
PYCR2 PTDSS2 STAM2 LZTFL1 NFIX AKAIN1 FGF16 MBD2 PYGM SPACA5 INSC MRGBP GPR12 DPH2 LHX6 TM2D3 FSTL1 DDIT4 FBLN2 KRT19 FOXP1 TSPAN7 IL18BP FOXK1 RTL5
SGSM3 FSCN3 REEP6 PHLPP1 AARS1 CDH1 PCNT SCRIB FKBP5 IL5RA FHOD1 TONSL ITGB2 OS9 HNRNPD ASPDH CYB5R3 QSER1 PALM MFSD8 ZNF165 TRAPPC13 RAD9B DDX60L NTNG2
TSSK6 VIPR2 ADGRG3 AGT MMP15 SULT1A1 MYH14 HLA-DRA FZD3 IGLL1 ZCCHC10 ADRM1 HYCC2 CDKN1C KRT79 MYLK2 PIGX SLC45A4 FBXL18 KCTD18 HELZ2 CAMP THADA TTLL10 EIF1AY
MTURN OSBP2 HSPA14 HELB APPBP2 ZNF554 STAG1 ACP4 PXMP2 ARID3A KCNK12 TERB1 PPWD1 PPT2 ZNF362 ERICH6 CD7 AGO1 PPM1A PPP1R13L ISCU ADARB2 RPL12 AGRN MARCHF5
CATSPERZ MAPKBP1 ABTB1 HAP1 COA3 PIP5KL1 ANKS6 PYURF GFI1B SEPHS1 ACO1 STBD1 EXOC2 ECSCR FDFT1 HLA-DQA1 NREP PIAS2 CD48 EPHX2 COMMD2 RPS6KA3 ZCRB1 HS3ST5 HK2
TRA2B DMD ARRDC4 LRRC72 COX7A2L DUSP14 WDR86 GPAA1 NMUR1 SOAT1 TMED4 IKZF4 TBCA SALL4 LSS SYK USP11 GPR137C PPDPF INVS CTTNBP2 NCAPD3 PPP2R5C REEP3 SEMA6A
E2F7 ZNF852 TRERF1 SUPT16H OR5P2 SRSF10 RBMXL1 RBL1 P2RY2 ELAVL1 GPKOW DDX56 GJB3 HID1 CSTF1 RER1 ZNF182 FBXO38 CCDC127 NR5A2 CSF2RA PRKAR1B KIF26A MRPS28 ZBTB39
MELTF DCAF17 PPP2R2D BNIP1 ZNF710 RAMP3 H2BC14 BIK CATSPER1 SNED1 RCOR3 ANKRD49 DKC1 VXN MIOS RAB3GAP1 HMGN4 TYW1B TCERG1L RSAD1 ATP1A1 ERCC6 YDJC CPNE5 FBL
ABHD14A SPATA2 WNT7A FERRY3 EHD4 ATRN DRGX ARMC1 TFE3 FASTKD3 EMC1 ZHX2 SGPP1 DPAGT1 FGF11 NEDD1 POLR1F NPHP3 NEURL4 PCOLCE WRN TYMS FAH SNAI1 RPL10A
MECOM PCYOX1L ZNF121 ECPAS TPMT MED16 HTRA1 RPE DLG1 URI1 CHMP2B HOMER3 ZNF670 LUC7L CDKN2D TNFAIP1 EIF3J TGIF1 PTPN21 MTARC2 ARFGEF3 ITGB8 SLC25A12 RASSF6 CMBL
MTRES1 STIMATE AP2A1 YY1AP1 ZNF587B GJC1 PROSER2 MRPL24 RORA ZNF71 HOXC5 CYP27A1 XRN1 DPEP1 CFAP157 PKHD1L1 ZNF491 ARRB1 PCLAF CSPG5 MFSD12 REXO1 TTLL3 PPM1M DPP9
CELSR2 MARVELD2 MEGF11 RGS1 SLC29A2 AACS NDUFV2 MAP3K6 GALNT11 STAG2 ZNF443 E2F2 CHMP5 CRYL1 HECA ERMP1 PTMS CTCF B3GNT3 SF1 SLC32A1 ZBTB46 GAMT COLEC11 CCNE2
RLIG1 COG7 BIVM TSR2 KHDRBS1 GZMM MICOS13 SEZ6 RNF34 TF CLSTN1 FSD1 HDAC7 CORO6 ZNF696 ZBTB33 EFNA5 SLC38A6 SGCD LANCL1 CLCNKA CELSR1 TTLL11 CFAP65 ZNF786
LRRC3B RTRAF CIMAP2 SLC25A23 HDAC3 MFSD11 ATP6V1C2 DYRK1A ETNK2 SAG CDC50A CCDC88A MRPL13 ATP7A ZNF586 ZCCHC18 KCNQ3 XYLT2 CD96 FHIP2A FCRL2 SURF2 RICTOR IL32 NOG
METAP2 RNLS KLHL7 RBCK1 PAPOLB LRRN1 TMEM230 ADAM2 HLA-DRB1 BEND3 TEP1 TUBB4A CACNA1D RLF RABL2A TRBV16 MRPL53 DPP8 CIAO1 GEMIN7 SPATA18 RGPD3 SIL1 NR2C2AP FYTTD1
CELF1 CEBPZOS FNDC5 TMCC2 EIF2B4 CCDC15 SLC60A1 ENDOD1 NKX2-6 PBX2 GJB6 PHKG1 ANKRD37 CDS1 PHF24 RHOB DAZAP2 BMP2K TAF9 AOC1 HSD17B11 SLC22A31 MRM3 PIK3C3 CDC26
ZNF844 SPG21 ANGPTL4 ARFGEF1 ZNF891 BCAM ARFGAP1 ATP6V0D1 GNMT SPAG6 MTDH E2F1 CREB5 TTC28 AXIN2 EN1 CHP1 ZNF75A TEKT4 TTF1 CMC1 DLL3 PRKRIP1 NUMB PLIN2
FAM171A1 ALG9 RAB5B TMEM256-PLSCR3 CDK14 PHB2 CFAP69 ARMCX4 GLRX5 ERI2 HIBADH TGFBR1 BECN1 SLC8A1 MAP7D2 OSTF1 AFG2A PARP12 CARTPT FAM120AOS STAU1 UACA HPS3 C14orf119 RASAL3
GDAP1 SCD YPEL1 XYLB ZNF324B HOXD8 UBXN11 RPS28 LRRC10B EIF2S1 PITX2 TOR1AIP1 CEMIP FDXR ADARB1 HAUS4 MEIS2 SNAP91 ABCD4 RASA1 REN FEZF1 TRAPPC1 GRIPAP1 ALKBH5
OSGEPL1 PCED1A CNKSR1 SYCP3 PRKCSH IGLV1-51 NFKBIE LATS2 OFD1 SYN1 GPR155 RBX1 RREB1 GSTZ1 HLA-G PRSS38 PIK3C2A H2BC17 HOXA1 FLT4 RAB36 ARMC3 IL1RAP GPAT3 CSF3R
TTC29 SPC25 DAGLA NBEA ZNF768 GRIP2 CAPNS1 RPL21 CERS5 FHAD1 ZNF846 PRDM12 PSMD14 KIF1C REM1 SIPA1L3 OSTC TRIM4 ZCWPW1 CLGN CYBA RGS9BP ILF3 ACVR1 FBXO8
RNMT PROSER1 HPS6 HEY2 NFIC FAM219A SLC35A1 CAPN1 PTK7 CCDC62 UNC13B STAT2 VKORC1 RAB31 CRYBG1 LIPT2 NSMCE2 UBE2D4 BCLAF1 CCDC138 PANK1 OGA PARM1 N4BP3 SPNS1
MDM2 ZNF592 ASB10 CTTNBP2NL MAP3K11 SETX DOCK2 SLC35F5 TADA3 CCKBR PDLIM4 SMOC2 LSM6 ELF4 RAD18 NLGN1 MRPS18B DNAAF11 CABLES1 CYB561D1 MLXIPL ZNF263 FANCC SPECC1 CYRIB
SUGCT B3GLCT HOXC10 ITPA MAD2L1 CDC14B CEACAM7 RAB6A DHRS3 BUB1 KRT80 OPRL1 GIPC3 HSPA6 RGL1 UBR1 CMKLR1 POP1 CDK1 ITGB3BP ANO7 PCDHGB7 NAT10 KLK4 TOR1B
DIS3L PTPN22 RAB2A NUP88 PWP2 PAGE4 TMEM259 SHKBP1 TRBJ2-4 TIGD4 CSK MRPS27 SORBS3 FASTKD1 C2orf81 DCTN6 RIOX2 PHYH POLR1D EARS2 PRDM11 HOXC6 KMT2E RUMY2 C19orf53
MELK PHTF2 PPP1R9A NUS1 YIPF6 CAGE1 NELFCD WDR31 RASAL1 ENSA BRCA1 RPL31 MED30 ARC H4C1 CNR1 SF3A3 ZGLP1 G2E3 NCOA6 NSUN2 MAGED2 CLEC3B LTBP4 ID2
